Organism: Homo sapiens
Source: miEAA, miRTarBase mature

microRNAs (5):
- hsa-miR-4691-3p
- hsa-miR-548i
- hsa-miR-548v
- hsa-miR-5690
- hsa-miR-645

microRNA set: TTC13
